FOXL1 human tf ARCHS4 coexpression
Homo sapiens, Enrichr library ARCHS4 TFs Coexp

Set type: genes whose expression correlates most with the named gene across public RNA-seq samples
Resource: http://amp.pharm.mssm.edu/archs4

Genes (299):
SHISA3, TBX3, CALR, ARHGEF17, MMP2, SH3PXD2A, SNAI2, COL5A1, PXDN, TGFBI, PDE5A, IL11, ITGA1, NID2, TIMP2, ZNF469, ZC3H7B, LRP5, ELFN2, PLOD3, FRMD6, LOXL2, PLOD1, RHOC, ITGB1,
LASP1, KIRREL1, CHPF, MXRA7, AC090094.1, TRPA1, NHERF2, LIF, TNFRSF12A, CALD1, ITGB5, CCM2L, MXRA8, MYO1C, PCDHGA4, CSPG4, POFUT1, VASN, ARHGAP23, TRIO, FOXD1, COL6A1, TNFRSF10D, ACTN4, MICAL2,
MYOF, FOSL1, SHC1, RAI14, PKM, LOX, CCND1, GALNT2, IGFBP7, SMURF2, MGAT4B, P3H1, KDELR2, EFEMP2, ASPH, DNAJB4, ADRA1B, SELENON, PLXNB2, COL6A3, YAP1, LOXL1, BICDL2, HSPA1A, RIN1,
NDST1, TEAD1, MET, AFAP1, CSRP1, FAM114A1, MRGPRF, RHBDF1, FLNC, RCN3, COL4A1, FN1, STEAP3, PDLIM7, LPAR1, TMEM158, SCARF2, SPOCD1, PLAU, ITGA3, SNTB2, SLC39A7, FCRLB, GPX8, PAMR1,
GAS6, EVA1B, MMP14, SURF4, CD151, ITGA11, COL6A2, FHL2, ANKRD52, PXDC1, TPM4, LAMB2, PLCD3, NID1, CAV1, PLXDC1, STC2, NTN4, MCFD2, CLEC20A, IGFBP4, RAB11FIP5, TWSG1, KANK2, HDLBP,
TRNP1, SSR3, HRAS, SLC12A4, FOXF2, FAT1, BDKRB1, RRAS, FSTL1, SRPX, SCARA3, LRRC17, AMOTL2, PSMD1, ADGRA2, KCNJ8, TAGLN, AC104389.1, DAPK3, MFGE8, COL4A2, QSOX1, LMO7, LAMC1, ADAMTS12,
MRC2, SSTR5, CAPN2, EVC, PCDHGA7, EPHA2, LGALS1, TMEM184B, RRBP1, SEC61A1, CRTAP, MYH9, CCN2, NBL1, TUBB6, C11orf96, FOXC2, TRHDE, PVR, PDGFRB, LTBP1, GPR107, COL1A1, TBX2, GREM1,
IGFBP5, MPRIP, LMNA, MUSTN1, RP4-814D15.1, LTBP2, CALU, EXT1, RP11-528A10.1, P4HB, MYLK, CAVIN1, CD248, ADAM9, THSD4, CKAP4, ABLIM3, LAMB1, FBN1, ABL1, LAMA4, EXT2, LRP1, CDH11, EHD2,
TAX1BP3, CHRM2, GNG12, PTPRK, ERGIC1, BCAR1, CNOT12, GALNT5, SLC4A2, SH3BP4, SLC20A1, FKBP10, TMTC1, MVP, MGLL, PCOLCE, AC093724.2, DDR2, FRG2C, ITGA5, SMURF1, RP11-794P6.2, SBF1P1, HEG1, NT5E,
DLC1, MARVELD1, RBMS2, CLMP, PCDHGB5, FOXF1, ARSJ, SPARC, VEGFC, PALM2AKAP2, EMILIN1, VCL, SZRD1, SMAD3, BDKRB2, ITPRIPL2, SEPTIN11, CDC42BPB, FGF5, DAP, BMP1, TOR4A, PCDH18, SDF4, TRAM2,
POFUT2, P3H3, NIBAN2, IRS1, CREB3L1, ADAMTS1, YKT6, LARP6, MYL9, JCAD, ANXA5, GALNT10, CLIC4, F2R, ITGA2, GPC1, COL7A1, LAYN, DKK3, INF2, IFNWP19, ADORA2B, TPM2, CTHRC1, SERPINH1,
FLNA, ECE1, WNT5B, DUSP14, CENPB, COL12A1, TGFB1I1, SMTN, WDR1, PLAT, PLEC, ERICH4, SYDE1, CCN1, ACTN1, BDNF, OSMR, TEX22, PARVA, KDELR3, CRIM1, MYO1B, SFRP1, INHBA
